trans-aconitate 3-methyltransferase activity
Schizosaccharomyces pombe, Gene Ontology annotations

Catalysis of the reaction: S-adenosyl-L-methionine(1+) + trans-aconitate = (E)-2-(methoxycarbonylmethyl)but-2-enedioate + S-adenosyl-L-homocysteine.

Identifier: GO:0046547
Parent terms: is a S-adenosylmethionine-dependent methyltransferase activity
Aspect: molecular function
Evidence codes: ISO sequence orthology

Genes annotated directly (2):
- SPOM_SPAC25B8.09 (trans-aconitate 3-methyltransferase): enables, ISO
- SPOM_SPAC25B8.10 (trans-aconitate 3-methyltransferase): enables, ISO
